microRNA set: GGAUUUU
Species: Gallus gallus
Database: miEAA, miRBase Seed family mature

microRNAs (1):
gga-miR-365b-5p
